TSPAN5
Homo sapiens, miEAA, NPInter mature

microRNAs (31):
hsa-miR-103a-2-5p, hsa-miR-107, hsa-miR-1301-3p, hsa-miR-136-3p, hsa-miR-145-3p, hsa-miR-1469, hsa-miR-149-3p, hsa-miR-154-3p, hsa-miR-15a-3p, hsa-miR-15b-3p, hsa-miR-16-1-3p, hsa-miR-17-3p, hsa-miR-1909-3p, hsa-miR-195-3p, hsa-miR-199a-3p, hsa-miR-199b-3p, hsa-miR-20b-3p, hsa-miR-218-1-3p, hsa-miR-223-3p, hsa-miR-29b-1-5p, hsa-miR-424-3p, hsa-miR-4276, hsa-miR-4281, hsa-miR-431-3p, hsa-miR-4310,
hsa-miR-4328, hsa-miR-497-3p, hsa-miR-503-5p, hsa-miR-6838-5p, hsa-miR-885-3p, hsa-miR-891a-5p
